Organism: Homo sapiens
Source: ScType database
Tissue: Kidney

Expressed markers (5):
TM6SF1, PLEKHB1, SLC14A2, ALDH1A3, S100A4

Cell type: Inner Medullary cells (Collecting duct system), Kidney
